# intermolar eminence

Organism: Mus musculus
Source: Alliance of Genome Resources curated wild-type expression
Aspect: anatomical structure

Genes expressed here (13):
- Lgr5 (leucine rich repeat containing G protein coupled receptor 5): (TS25, RNA in situ) PMID:31427537
- Bmp7 (bone morphogenetic protein 7): (TS25, RNA in situ) PMID:31427537
- Osr2 (odd-skipped related 2): (TS25, RNA in situ) PMID:31427537
- Msx1 (msh homeobox 1): (TS25, RNA in situ) PMID:31427537
- Barx1 (BarH-like homeobox 1): (TS25, RNA in situ) PMID:31427537
- Shh (sonic hedgehog signaling molecule): (TS25, RNA in situ) PMID:31427537
- Thbd (thrombomodulin): (TS23, RNA in situ) PMID:21267068
- Pitx2 (paired-like homeodomain transcription factor 2): (TS25, RNA in situ) PMID:31427537
- Gli1 (GLI-Kruppel family member GLI1): (TS25, RNA in situ) PMID:31427537
- Dlx1 (distal-less homeobox 1): (TS25, RNA in situ) PMID:31427537
- Foxa2 (forkhead box A2): (TS25, RNA in situ) PMID:31427537
- Pax9 (paired box 9): (TS25, RNA in situ) PMID:31427537
- Msx2 (msh homeobox 2): (TS25, RNA in situ) PMID:31427537

Identifier: EMAPA:18273
Parent terms: part of tongue
